# vitamin metabolic process

Organism: Homo sapiens
Source: Harmonizome dataset GO Biological Process Annotations 2015
Set type: biological process

The chemical reactions and pathways involving vitamins. Vitamin is a general term for a number of unrelated organic substances that occur in many foods in small amounts and that are necessary in trace amounts for the normal metabolic functioning of the body. Vitamins may be water-soluble or fat-soluble and usually serve as components of coenzyme systems. (Gene Ontology, GO_0006766)

Genes (123):
- AASDHPPT (aminoadipate-semialdehyde dehydrogenase-phosphopantetheinyl transferase)
- ABCC1 (ATP binding cassette subfamily C member 1 (ABCC1 blood group))
- ABCD4 (ATP binding cassette subfamily D member 4)
- ACACA (acetyl-CoA carboxylase alpha)
- ACACB (acetyl-CoA carboxylase beta)
- ACP3 (acid phosphatase 3)
- ACP5 (acid phosphatase 5, tartrate resistant)
- AKR1A1 (aldo-keto reductase family 1 member A1)
- ALDH1A2 (aldehyde dehydrogenase 1 family member A2)
- AMN (amnion associated transmembrane protein)
- AOX1 (aldehyde oxidase 1)
- BCO1 (beta-carotene oxygenase 1)
- BTD (biotinidase)
- CBLIF (cobalamin binding intrinsic factor)
- CBR1 (carbonyl reductase 1)
- CD320 (CD320 molecule)
- COASY (Coenzyme A synthase)
- CTRB2 (chymotrypsinogen B2)
- CUBN (cubilin)
- CYB5A (cytochrome b5 type A)
- CYB5R3 (cytochrome b5 reductase 3)
- CYP11A1 (cytochrome P450 family 11 subfamily A member 1)
- CYP1A1 (cytochrome P450 family 1 subfamily A member 1)
- CYP24A1 (cytochrome P450 family 24 subfamily A member 1)
- CYP26A1 (cytochrome P450 family 26 subfamily A member 1)
- CYP26B1 (cytochrome P450 family 26 subfamily B member 1)
- CYP26C1 (cytochrome P450 family 26 subfamily C member 1)
- CYP27A1 (cytochrome P450 family 27 subfamily A member 1)
- CYP27B1 (cytochrome P450 family 27 subfamily B member 1)
- CYP2R1 (cytochrome P450 family 2 subfamily R member 1)
- CYP3A4 (cytochrome P450 family 3 subfamily A member 4)
- CYP4F11 (cytochrome P450 family 4 subfamily F member 11)
- CYP4F12 (cytochrome P450 family 4 subfamily F member 12)
- CYP4F2 (cytochrome P450 family 4 subfamily F member 2)
- DHFR (dihydrofolate reductase)
- ENPP1 (ectonucleotide pyrophosphatase/phosphodiesterase 1)
- FASN (fatty acid synthase)
- FGF23 (fibroblast growth factor 23)
- FLAD1 (flavin adenine dinucleotide synthetase 1)
- FOLR1 (folate receptor alpha)
- FPGS (folylpolyglutamate synthase)
- GC (GC vitamin D binding protein)
- GCLC (glutamate-cysteine ligase catalytic subunit)
- GPHN (gephyrin)
- GSTO1 (glutathione S-transferase omega 1)
- GSTO2 (glutathione S-transferase omega 2)
- HLCS (holocarboxylase synthetase)
- LGMN (legumain)
- LMBRD1 (LMBR1 domain containing 1)
- LRAT (lecithin retinol acyltransferase)
- LRP2 (LDL receptor related protein 2)
- MCCC1 (methylcrotonyl-CoA carboxylase subunit 1)
- MCCC2 (methylcrotonyl-CoA carboxylase subunit 2)
- MMAA (metabolism of cobalamin associated A)
- MMAB (metabolism of cobalamin associated B)
- MMACHC (metabolism of cobalamin associated C)
- MMADHC (metabolism of cobalamin associated D)
- MMUT (methylmalonyl-CoA mutase)
- MOCOS (molybdenum cofactor sulfurase)
- MOCS1 (molybdenum cofactor synthesis 1)
- MOCS2 (molybdenum cofactor synthesis 2)
- MOCS3 (molybdenum cofactor synthesis 3)
- MTHFD1 (methylenetetrahydrofolate dehydrogenase, cyclohydrolase and formyltetrahydrofolate synthetase 1)
- MTHFR (methylenetetrahydrofolate reductase)
- MTR (5-methyltetrahydrofolate-homocysteine methyltransferase)
- MTRR (5-methyltetrahydrofolate-homocysteine methyltransferase reductase)
- NADK (NAD kinase)
- NADSYN1 (NAD synthetase 1)
- NAMPT (nicotinamide phosphoribosyltransferase)
- NAPRT (nicotinate phosphoribosyltransferase)
- NFS1 (NFS1 cysteine desulfurase)
- NMNAT1 (nicotinamide nucleotide adenylyltransferase 1)
- NMNAT2 (nicotinamide nucleotide adenylyltransferase 2)
- NMNAT3 (nicotinamide nucleotide adenylyltransferase 3)
- PANK1 (pantothenate kinase 1)
- PANK2 (pantothenate kinase 2)
- PC (pyruvate carboxylase)
- PCCA (propionyl-CoA carboxylase subunit alpha)
- PCCB (propionyl-CoA carboxylase subunit beta)
- PDXK (pyridoxal kinase)
- PDZD11 (PDZ domain containing 11)
- PLTP (phospholipid transfer protein)
- PNPO (pyridoxamine 5'-phosphate oxidase)
- PPARD (peroxisome proliferator activated receptor delta)
- PPCDC (phosphopantothenoylcysteine decarboxylase)
- PPCS (phosphopantothenoylcysteine synthetase)
- PRSS1 (serine protease 1)
- PRSS3 (serine protease 3)
- PSAT1 (phosphoserine aminotransferase 1)
- PTGIS (prostaglandin I2 synthase)
- PTGS2 (prostaglandin-endoperoxide synthase 2)
- QPRT (quinolinate phosphoribosyltransferase)
- RBP1 (retinol binding protein 1)
- RBP2 (retinol binding protein 2)
- RFK (riboflavin kinase)
- RGN (regucalcin)
- RLBP1 (retinaldehyde binding protein 1)
- RPE65 (retinoid isomerohydrolase RPE65)
- RXRA (retinoid X receptor alpha)
- SHMT1 (serine hydroxymethyltransferase 1)
- SLC19A1 (solute carrier family 19 member 1)
- SLC19A2 (solute carrier family 19 member 2)
- SLC19A3 (solute carrier family 19 member 3)
- SLC23A1 (solute carrier family 23 member 1)
- SLC23A2 (solute carrier family 23 member 2)
- SLC25A16 (solute carrier family 25 member 16)
- SLC25A32 (solute carrier family 25 member 32)
- SLC2A1 (solute carrier family 2 member 1)
- SLC2A3 (solute carrier family 2 member 3)
- SLC46A1 (solute carrier family 46 member 1)
- SLC52A3 (solute carrier family 52 member 3)
- SLC5A6 (solute carrier family 5 member 6)
- TCN1 (transcobalamin 1)
- TCN2 (transcobalamin 2)
- THTPA (thiamine triphosphatase)
- TKTL1 (transketolase like 1)
- TPK1 (thiamin pyrophosphokinase 1)
- TTPA (alpha tocopherol transfer protein)
- UBIAD1 (UbiA prenyltransferase domain containing 1)
- VKORC1 (vitamin K epoxide reductase complex subunit 1)
- VKORC1L1 (vitamin K epoxide reductase complex subunit 1L1)
- VNN1 (vanin 1)
- VNN2 (vanin 2)

Link: http://amigo.geneontology.org/amigo/term/GO:0006766
